PMC5749745-pone.0190086.s003.xlsx-Predicted miR-34a Targets-S3 Table Down-regulated Transcripts Fold Change -1 4 Containing Consensus Binding Sites For miR-34a
Homo sapiens, Enrichr library Rummagene signatures

Study: PMC5749745
Set type: gene sets mined from supplementary tables of open-access papers
Resource: https://rummagene.com/

Labelled down (147):
- TGM2 (transglutaminase 2)
- B3GAT3 (beta-1,3-glucuronyltransferase 3)
- MED19 (mediator complex subunit 19)
- FLVCR2 (FLVCR choline and putative heme transporter 2)
- TWIST2 (twist family bHLH transcription factor 2)
- XYLT1 (xylosyltransferase 1)
- ALDH1L2 (aldehyde dehydrogenase 1 family member L2)
- STK32A (serine/threonine kinase 32A)
- IGF2BP2 (insulin like growth factor 2 mRNA binding protein 2)
- MEAK7 (MTOR associated protein MEAK7)
- CYLD (CYLD lysine 63 deubiquitinase)
- ZNF280B (zinc finger protein 280B)
- PADI2 (peptidyl arginine deiminase 2)
- ARHGAP31 (Rho GTPase activating protein 31)
- UBE2QL1 (ubiquitin conjugating enzyme E2 QL1)
- TRMT61A (tRNA methyltransferase 61A)
- FNDC3B (fibronectin type III domain containing 3B)
- UROS (uroporphyrinogen III synthase)
- RAB7B (RAB7B, member RAS oncogene family)
- KLF12 (KLF transcription factor 12)
- GCH1 (GTP cyclohydrolase 1)
- SLC1A4 (solute carrier family 1 member 4)
- KLHDC8B (kelch domain containing 8B)
- QKI (QKI, KH domain containing RNA binding)
- ZNF831 (zinc finger protein 831)
- HLF (HLF transcription factor, PAR bZIP family member)
- FAM110B (family with sequence similarity 110 member B)
- PLPP5 (phospholipid phosphatase 5)
- PKIA (cAMP-dependent protein kinase inhibitor alpha)
- ZEB1 (zinc finger E-box binding homeobox 1)
- HSPB6 (heat shock protein family B (small) member 6)
- ANKRD1 (ankyrin repeat domain 1)
- GATA3 (GATA binding protein 3)
- PRDM6 (PR/SET domain 6)
- AKAP7 (A-kinase anchoring protein 7)
- ERG (ETS transcription factor ERG)
- ACSL4 (acyl-CoA synthetase long chain family member 4)
- OSGIN2 (oxidative stress induced growth inhibitor family member 2)
- CCN1 (cellular communication network factor 1)
- IL7R (interleukin 7 receptor)
- PTPRD (protein tyrosine phosphatase receptor type D)
- HAVCR2 (hepatitis A virus cellular receptor 2)
- TGFB3 (transforming growth factor beta 3)
- PTPRB (protein tyrosine phosphatase receptor type B)
- KCNA3 (potassium voltage-gated channel subfamily A member 3)
- EFNB3 (ephrin B3)
- ZC3H6 (zinc finger CCCH-type containing 6)
- ASTN1 (astrotactin 1)
- DTNA (dystrobrevin alpha)
- SLCO3A1 (solute carrier organic anion transporter family member 3A1)
- JAG1 (jagged canonical Notch ligand 1)
- GBP5 (guanylate binding protein 5)
- XIRP1 (xin actin binding repeat containing 1)
- RNF152 (ring finger protein 152)
- MCIDAS (multiciliate differentiation and DNA synthesis associated cell cycle protein)
- OLIG2 (oligodendrocyte transcription factor 2)
- SYT4 (synaptotagmin 4)
- INTS6L (integrator complex subunit 6 like)
- VEGFA (vascular endothelial growth factor A)
- STK38L (serine/threonine kinase 38 like)
- HTR2C (5-hydroxytryptamine receptor 2C)
- R3HCC1L (R3H domain and coiled-coil containing 1 like)
- TRPM3 (transient receptor potential cation channel subfamily M member 3)
- DAAM1 (dishevelled associated activator of morphogenesis 1)
- GALNT15 (polypeptide N-acetylgalactosaminyltransferase 15)
- PAX7 (paired box 7)
- CLDN1 (claudin 1)
- ARHGAP26 (Rho GTPase activating protein 26)
- RNF41 (ring finger protein 41)
- PPP2R3A (protein phosphatase 2 regulatory subunit B''alpha)
- SAMD4A (sterile alpha motif domain containing 4A)
- GRB10 (growth factor receptor bound protein 10)
- AMER1 (APC membrane recruitment protein 1)
- CPA4 (carboxypeptidase A4)
- TRDMT1 (tRNA aspartic acid methyltransferase 1)
- TRIM9 (tripartite motif containing 9)
- BACH2 (BACH transcriptional regulator 2)
- LMO4 (LIM domain only 4)
- ADRA1D (adrenoceptor alpha 1D)
- ABCA1 (ATP binding cassette subfamily A member 1)
- IRAG1 (inositol 1,4,5-triphosphate receptor associated 1)
- HIPK2 (homeodomain interacting protein kinase 2)
- AKAP6 (A-kinase anchoring protein 6)
- HEG1 (heart development protein with EGF like domains 1)
- RELN (reelin)
- KLF4 (KLF transcription factor 4)
- PHF21A (PHD finger protein 21A)
- PCLO (piccolo presynaptic cytomatrix protein)
- SEMA3E (semaphorin 3E)
- PSD4 (pleckstrin and Sec7 domain containing 4)
- MYRIP (myosin VIIA and Rab interacting protein)
- ARID5A (AT-rich interaction domain 5A)
- CA12 (carbonic anhydrase 12)
- SLITRK4 (SLIT and NTRK like family member 4)
- THRB (thyroid hormone receptor beta)
- DCBLD1 (discoidin, CUB and LCCL domain containing 1)
- HNF4G (hepatocyte nuclear factor 4 gamma)
- KIAA1217 (KIAA1217)
- METTL4 (methyltransferase 4, N6-adenosine)
- IL1RN (interleukin 1 receptor antagonist)
- GSTM3 (glutathione S-transferase mu 3)
- BMAL2 (basic helix-loop-helix ARNT like 2)
- LTBP2 (latent transforming growth factor beta binding protein 2)
- CRABP2 (cellular retinoic acid binding protein 2)
- FAM76A (family with sequence similarity 76 member A)
- MICAL2 (microtubule associated monooxygenase, calponin and LIM domain containing 2)
- SYT13 (synaptotagmin 13)
- GABRA3 (gamma-aminobutyric acid type A receptor subunit alpha3)
- SLC26A7 (solute carrier family 26 member 7)
- FRMD4A (FERM domain containing 4A)
- SPON1 (spondin 1)
- KCNH7 (potassium voltage-gated channel subfamily H member 7)
- ALX3 (ALX homeobox 3)
- DNM3 (dynamin 3)
- NHS (NHS actin remodeling regulator)
- RNF144B (ring finger protein 144B)
- CREB5 (cAMP responsive element binding protein 5)
- MYLK (myosin light chain kinase)
- EMP1 (epithelial membrane protein 1)
- PEX11G (peroxisomal biogenesis factor 11 gamma)
- PTPRR (protein tyrosine phosphatase receptor type R)
- SLC38A1 (solute carrier family 38 member 1)
- RIGI (RNA sensor RIG-I)
- KLF7 (KLF transcription factor 7)
- RGS3 (regulator of G protein signaling 3)
- NPEPL1 (aminopeptidase like 1)
- MMP25 (matrix metallopeptidase 25)
- DAB1 (DAB adaptor protein 1)
- SYT11 (synaptotagmin 11)
- TNFSF15 (TNF superfamily member 15)
- OAS3 (2'-5'-oligoadenylate synthetase 3)
- FZD5 (frizzled class receptor 5)
- PEG10 (paternally expressed 10)
- ST6GAL1 (ST6 beta-galactoside alpha-2,6-sialyltransferase 1)
- CRY2 (cryptochrome circadian regulator 2)
- SP7 (Sp7 transcription factor)
- AKTIP (AKT interacting protein)
- CREB3L1 (cAMP responsive element binding protein 3 like 1)
- PFKFB3 (6-phosphofructo-2-kinase/fructose-2,6-biphosphatase 3)
- ARHGAP36 (Rho GTPase activating protein 36)
- TANC2 (tetratricopeptide repeat, ankyrin repeat and coiled-coil containing 2)
- GUCY1A1 (guanylate cyclase 1 soluble subunit alpha 1)
- TMEM255A (transmembrane protein 255A)
- RAI14 (retinoic acid induced 14)
- DUSP4 (dual specificity phosphatase 4)
- NIN (ninein)
- CMPK2 (cytidine/uridine monophosphate kinase 2)
